# prkdc

Organism: Homo sapiens
Source: Harmonizome dataset GeneRIF Biological Term Annotations
Set type: biological term
Association: gene-biological term associations from literature-supported statements describing functions of genes
Measurement: association by literature curation

protein kinase, DNA-activated, catalytic polypeptide. This gene encodes the catalytic subunit of the DNA-dependent protein kinase (DNA-PK). It functions with the Ku70/Ku80 heterodimer protein in DNA double strand break repair and recombination. The protein encoded is a member of the PI3/PI4-kinase family.[provided by RefSeq, Jul 2010] (NCBI Entrez Gene Database, 5591)

Genes (8):
- CDKN2A (cyclin dependent kinase inhibitor 2A)
- CEBPD (CCAAT enhancer binding protein delta)
- CXCL8 (C-X-C motif chemokine ligand 8)
- IFNA2 (interferon alpha 2)
- MYD88 (MYD88 innate immune signal transduction adaptor)
- POLN (DNA polymerase nu)
- PRKDC (protein kinase, DNA-activated, catalytic subunit)
- SPIDR (scaffold protein involved in DNA repair)
